Organism: Homo sapiens
Source: ChEA3 tissue library, liver
Content: genes co-expressed with the factor in samples of this tissue

Co-expressed genes (300):
PHEX PABPC4L ADAMTS18 RAX RBP3 SLC7A11 R3HDM2P1 GPR161 LAMA4 DCHS1 ZNF732 LBX1 RPS20P31 UNC13C APLN EPB41L3 CALCR GNRH2 ALK AKAP12 MMRN1 ZNF124 OPN1MW2 CRIM1 GLCE
GVINP2 RS1 LAMC1 EGFL7 BHLHE23 ACVRL1 INPP5F ELAPOR2 DDX3P3 TLN2 HOXA10 NKX6-1 LHFPL3 CUBN MMRN2 HOXA11 FAT3 RP11-359E7.3 TXNDC5 VWF IGSF1 P4HA1 TSBP1 CNTNAP3 PDE6C
HOXA9 RP11-335L23.2 HSPD1P16 PLOD2 FAM43A IL36G DPPA3 TRPC4 OLIG2 SNAPC1 IRX4 RP11-331F4.4 UNCX HOXD8 RGS5 FEZF1 PCDH7 PCDH10 RP11-93M12.1 GALNT8 FMO1 OR2A5 RP11-366M4.19 EMCN TINAGL1
KLHL13 CCDC140 SLC5A3 DNAH8 CHSY1 SLC32A1 TRPC1 USP46 MCAM RP3-468B3.4 CAV1 DNAH11 FLNB SLC25A3P1 RP11-350G8.4 PAX3 SASH1 SLIT2 EPHA4 CNTNAP3B VCAN AKAP5 EPAS1 VEGFC SMURF2
CAVIN1 RBM17P3 SFRP2 RP11-613H2.2 ZDBF2 MYH9 EHD4 LOX MEST GXYLT1P3 MID1 UNC5C CRYBG3 MYO5A HOXA5 RP11-57K17.1 SYNJ2 NXN AFAP1 RP11-460B17.1 AC068287.1 CEP170 POFUT4 PNMA2 SPOCK1
TMEM158 DPP4 EFEMP1 FLT1 PTX3 LRP2 NDNF PECAM1 CDH5 ADAMTS12 RIMBP3C MS4A10 HOXD3 PLXNA2 EDN1 GSN CH17-296N19.1 FAM114A1 MYOF CTB-23I7.1 RP11-460E7.9 CAMK2D COLEC12 SERPINE1 LRCH2
OR4E1 MECOM CCKBR ANKRD50 FKBP14 GLRA2 NLGN1 NFE2L3 ARSJ KIF5B TMEM207 SLC6A6 RPL7L1P11 RIC1 RBM22P5 HOXD11 ECSCR SNTB2 KLHL4 FOCAD PTPN14 SH3GL1P2 PFKP B4GALT6 COPA
DESI2 FAM47A HAVCR1 TIE1 INSM1 SHROOM4 CYP26C1 PTCHD4 RELL1 SNX25 ENTPD4 PROCR RP11-460N11.2 MYCT1 HOXA6 MB21D2 ADGRG6 RP11-214N15.5 LOXL2 KRT8P4 PLEKHA8 MESTP3 APAF1 KSR2 SACS
TUBB6 ARHGEF10 TRIM75 EEF1A1P16 OPN1LW PTPDC1 EPHA8 COL13A1 MIB1 EEF1A1P15 RP13-362E11.3 RP11-298A10.2 DDHD2 PLLP NEUROG2 TLL1 RPS4XP17 ZNF286A PLEKHG5 CTD-2139B15.1 SPACDR GNA11 PPP1R1AP2 ABCA3 SWAP70
RP11-126D17.1 CDC50A RBP2 IL17D KCTD10P1 DYNC2H1 FGD5 COPB1 ZNF93 RP11-147K6.2 RP11-344H11.5 GUCA1A RP11-382A20.3 ARHGAP24 RANBP17 RP11-87O11.1 SLC39A10 PPM1F TSPYL3 BMP2 TNPO1 CLEC14A ZNF518B EEF1A1P12 AC078899.3
WWC2 GDF6 GNS RP11-369G6.2 ZNF355P AL513122.2 DOCK1 FTH1P5 HSPA12B SOX7 RBMS3 TBC1D12 RAI14 ENTREP1 CALCRL DIAPH3 OR2BH1P ZDHHC13 CD59 FSTL1 DLG1 SPATS2 FREM2 RP11-538P18.1 RPS23P7
BBS2 TPM1 CIMAP3 WDFY1 MYEF2 MYO9A ARHGAP21 KAZALD1 WSCD1 KCNAB1 CYCSP40 CACNA2D1 JOSD1 BCAR1 AC099535.4 RP6-29D12.3 SLC2A7 ESM1 GPR173 RPL36AP6 EEF1A1P17 RP11-535I24.2 KBTBD11-OT1 RP11-3L10.2 NPNT

Transcription factor: EBF2 (EBF transcription factor 2)
